Cell type: Natural killer cell, Esophagus
Species: Homo sapiens
Database: CellMarker 2.0
Cell Ontology: CL:0000623
Papers: scRNA-seq assessment of the human lung, spleen, and esophagus tissue stability after cold preservation. Genome biology 2020 (PMID 31892341)
Tissue: Esophagus
Condition: normal

Marker genes (2):
- NCR1 (natural cytotoxicity triggering receptor 1): experiment (PMID 31892341)
- NCAM1 (neural cell adhesion molecule 1): experiment (PMID 31892341)
